Lymphatic Abnormalities
Homo sapiens, Enrichr library DisGeNET

Set type: genes associated with a disease
Resource: https://www.disgenet.org

Genes (12):
- AKT1 (AKT serine/threonine kinase 1)
- EPHB2 (EPH receptor B2)
- HOXA3 (homeobox A3)
- KRAS (KRas proto-oncogene, GTPase)
- MAPK1 (mitogen-activated protein kinase 1)
- PECAM1 (platelet and endothelial cell adhesion molecule 1)
- PIK3CA (phosphatidylinositol-4,5-bisphosphate 3-kinase catalytic subunit alpha)
- PIK3CB (phosphatidylinositol-4,5-bisphosphate 3-kinase catalytic subunit beta)
- PIK3CD (phosphatidylinositol-4,5-bisphosphate 3-kinase catalytic subunit delta)
- PIK3CG (phosphatidylinositol-4,5-bisphosphate 3-kinase catalytic subunit gamma)
- RASA1 (RAS p21 protein activator 1)
- SLC2A1 (solute carrier family 2 member 1)
